Compound: Ro-4396686
Species: Homo sapiens
Database: Probes & Drugs

Targets (14):
- EGFR (epidermal growth factor receptor): biochemical pActivity 6.26
- EPHB3 (EPH receptor B3): biochemical pActivity 5.9
- FGFR1 (fibroblast growth factor receptor 1): biochemical pActivity 7.04
- FGFR2 (fibroblast growth factor receptor 2): biochemical pActivity 7.04
- FGFR3 (fibroblast growth factor receptor 3): biochemical pActivity 7.04
- FGFR4 (fibroblast growth factor receptor 4): biochemical pActivity 7.04
- FYN (FYN proto-oncogene, Src family tyrosine kinase): biochemical pActivity 6.33
- KDR (kinase insert domain receptor): biochemical pActivity 7.3
- MAPK1 (mitogen-activated protein kinase 1): biochemical pActivity 4.9
- PDGFRA (platelet derived growth factor receptor alpha): biochemical pActivity 7.08
- PDGFRB (platelet derived growth factor receptor beta): biochemical pActivity 7.08
- PRKACA (protein kinase cAMP-activated catalytic subunit alpha): biochemical pActivity 5.04
- PRKACB (protein kinase cAMP-activated catalytic subunit beta): biochemical pActivity 5.04
- PRKACG (protein kinase cAMP-activated catalytic subunit gamma): biochemical pActivity 5.04
